Cell type: T cell, Prostate, Prostate Cancer
Species: Homo sapiens
Database: CellMarker 2.0
Cell Ontology: CL:0000084
Papers: Inter- and intra-tumor heterogeneity of metastatic prostate cancer determined by digital spatial gene expression profiling. Nature communications 2021 (PMID 33658518) | Single-Cell RNA-seq Reveals a Developmental Hierarchy Super-Imposed Over Subclonal Evolution in the Cellular Ecosystem of Prostate Cancer. Advanced science (Weinheim, Baden-Wurttemberg, Germany) 2022 (PMID 35322584)
Tissue: Prostate
Condition: Prostate Cancer

Marker genes (4):
- CD2 (CD2 molecule): experiment (PMID 35322584)
- CD3D (CD3 delta subunit of T-cell receptor complex): experiment (PMID 35322584)
- CD3E (CD3 epsilon subunit of T-cell receptor complex): experiment (PMID 33658518, 35322584)
- CD3G (CD3 gamma subunit of T-cell receptor complex): experiment (PMID 35322584)
